# PsrA iModulon

Organism: Pseudomonas putida KT2440
Source: iModulonDB, dataset precise321
Method: independent component analysis of an RNA expression compendium
Expression variance explained: 0.51%

Member genes:
- PP_0368: putative Acyl-CoA dehydrogenase [Energy production and conversion]
- PP_0370: Acyl-CoA dehydrogenase family protein [Energy production and conversion]
- glpF (PP_1076): aquaglyceroporin [Carbohydrate transport and metabolism]
- PP_1689: putative Long-chain fatty acid transporter [Lipid transport and metabolism]
- fadB (PP_2136): enoyl-CoA hydratase/3-hydroxyacyl-CoA dehydrogenase [Lipid transport and metabolism]
- pcaF-II (PP_2137): beta-ketoadipyl CoA thiolase, beta component [Lipid transport and metabolism]
- bktB (PP_3754): Beta-ketothiolase BktB [Lipid transport and metabolism]
- hbd (PP_3755): 3-hydroxybutyryl-CoA dehydrogenase [Energy production and conversion]
- PP_3756: TetR family transcriptional regulator [Transcription]
- PP_3923: Phosphoglycerate mutase [Carbohydrate transport and metabolism]
- PP_4817: MaoC domain protein [Lipid transport and metabolism]
- PP_5007: Polyhydroxyalkanoate granule-associated protein GA2 [Function unknown]
- PP_5008: Poly granule-associated protein [Function unknown]

Regulator: PsrA
Function: Fatty acid catabolism
Category: Carbon
Overlap with the known regulon: precision 31%, recall 29%
